Organism: Homo sapiens
Source: KEA3, PhosphoNetworks.rawKSI library
Content: substrates found on protein microarrays (PhosphoNetworks)

Substrates (113):
- MDFI (MyoD family inhibitor)
- PRKD2 (protein kinase D2)
- ARMC6 (armadillo repeat containing 6)
- PPP1R13L (protein phosphatase 1 regulatory subunit 13 like)
- CHEK1 (checkpoint kinase 1)
- EXO5 (exonuclease 5)
- ZNF32 (zinc finger protein 32)
- FOXN3 (forkhead box N3)
- CCM2 (CCM2 scaffold protein)
- SFT2D1 (SFT2 domain containing 1)
- CHEK2 (checkpoint kinase 2)
- PHKG2 (phosphorylase kinase catalytic subunit gamma 2)
- DAZAP1 (DAZ associated protein 1)
- DAPK2 (death associated protein kinase 2)
- ORC1 (origin recognition complex subunit 1)
- NELFB (negative elongation factor complex member B)
- GRK5 (G protein-coupled receptor kinase 5)
- NUP107 (nucleoporin 107)
- RPS6KA2 (ribosomal protein S6 kinase A2)
- NEUROD1 (neuronal differentiation 1)
- ABI2 (abl interactor 2)
- CAMKK1 (calcium/calmodulin dependent protein kinase kinase 1)
- PER1 (period circadian regulator 1)
- CNOT6 (CCR4-NOT transcription complex subunit 6)
- MLX (MAX dimerization protein MLX)
- RBBP9 (RB binding protein 9, serine hydrolase)
- ADIPOR2 (adiponectin receptor 2)
- NUP133 (nucleoporin 133)
- XRCC1 (X-ray repair cross complementing 1)
- H2BC15 (H2B clustered histone 15)
- MATR3 (matrin 3)
- DRAM1 (DNA damage regulated autophagy modulator 1)
- CSAG2 (CSAG family member 2)
- CSRP1 (cysteine and glycine rich protein 1)
- ZIC4 (Zic family zinc finger 4)
- ZBED1 (zinc finger BED-type containing 1)
- PRDM1 (PR/SET domain 1)
- SOX10 (SRY-box transcription factor 10)
- SOX30 (SRY-box transcription factor 30)
- PHB2 (prohibitin 2)
- SSBP4 (single stranded DNA binding protein 4)
- SMUG1 (single-strand-selective monofunctional uracil-DNA glycosylase 1)
- HSFX1 (heat shock transcription factor family, X-linked 1)
- MIS18BP1 (MIS18 binding protein 1)
- NFATC3 (nuclear factor of activated T cells 3)
- ZNF606 (zinc finger protein 606)
- FAM193B (family with sequence similarity 193 member B)
- NFATC4 (nuclear factor of activated T cells 4)
- AURKC (aurora kinase C)
- CSNK1G2 (casein kinase 1 gamma 2)
- MAP4K5 (mitogen-activated protein kinase kinase kinase kinase 5)
- POLK (DNA polymerase kappa)
- EP400 (E1A binding protein p400)
- FOXP4 (forkhead box P4)
- DUSP11 (dual specificity phosphatase 11)
- SOX9 (SRY-box transcription factor 9)
- ZCCHC8 (zinc finger CCHC-type containing 8)
- PRIM2 (DNA primase subunit 2)
- MBNL3 (muscleblind like splicing regulator 3)
- CSRP3 (cysteine and glycine rich protein 3)
- CSTF2T (cleavage stimulation factor subunit 2 tau variant)
- SRSF10 (serine and arginine rich splicing factor 10)
- TFDP1 (transcription factor Dp-1)
- GPBP1L1 (GC-rich promoter binding protein 1 like 1)
- ZNF496 (zinc finger protein 496)
- VHL (von Hippel-Lindau tumor suppressor)
- FEV (FEV transcription factor, ETS family member)
- HOXC6 (homeobox C6)
- CXXC1 (CXXC finger protein 1)
- ATOH7 (atonal bHLH transcription factor 7)
- WDR45B (WD repeat domain 45B)
- PJA2 (praja ring finger ubiquitin ligase 2)
- NOC2L (NOC2 like nucleolar associated transcriptional repressor)
- NCBP2 (nuclear cap binding protein subunit 2)
- SFMBT1 (Scm like with four mbt domains 1)
- MAGEB6 (MAGE family member B6)
- GLE1 (GLE1 RNA export mediator)
- NUCLEOLIN (nucleolin multifunctional protein)
- PBX2 (PBX homeobox 2)
- MAPK7 (mitogen-activated protein kinase 7)
- OLIG1 (oligodendrocyte transcription factor 1)
- STK16 (serine/threonine kinase 16)
- ZBTB44 (zinc finger and BTB domain containing 44)
- ARHGAP20 (Rho GTPase activating protein 20)
- SET (SET nuclear proto-oncogene)
- RPA1 (replication protein A1)
- RAD51 (RAD51 recombinase)
- FGR (FGR proto-oncogene, Src family tyrosine kinase)
- PTBP1 (polypyrimidine tract binding protein 1)
- WWP1 (WW domain containing E3 ubiquitin protein ligase 1)
- VAMP4 (vesicle associated membrane protein 4)
- ASAP3 (ArfGAP with SH3 domain, ankyrin repeat and PH domain 3)
- MAPK12 (mitogen-activated protein kinase 12)
- TTF2 (transcription termination factor 2)
- CAMK2A (calcium/calmodulin dependent protein kinase II alpha)
- KLHL25 (kelch like family member 25)
- PDS5A (PDS5 cohesin associated factor A)
- RXRG (retinoid X receptor gamma)
- RBM46 (RNA binding motif protein 46)
- MDM4 (MDM4 regulator of p53)
- OTUD7B (OTU deubiquitinase 7B)
- OLIG3 (oligodendrocyte transcription factor 3)
- BPNT1 (3'(2'), 5'-bisphosphate nucleotidase 1)
- TBK1 (TANK binding kinase 1)
- NOL7 (nucleolar protein 7)
- CPSF3 (cleavage and polyadenylation specific factor 3)
- MAGEA9 (MAGE family member A9)
- MTA1 (metastasis associated 1)
- SSBP3 (single stranded DNA binding protein 3)
- PRKACA (protein kinase cAMP-activated catalytic subunit alpha)
- RIPK3 (receptor interacting serine/threonine kinase 3)
- ZDHHC11 (zDHHC palmitoyltransferase 11)
- XPO1 (exportin 1)

Kinase: DDR1 (discoidin domain receptor tyrosine kinase 1)
